Gene list: sulfur compound transmembrane transporter activity
Species: Homo sapiens
Database: Harmonizome dataset GO Molecular Function Annotations 2015
Description: Catalysis of the transfer of a sulfur compound from one side of the membrane to the other. (Gene Ontology, GO_1901682)
Link: http://amigo.geneontology.org/amigo/term/GO:1901682
Set type: molecular function

Genes (26):
- CTNS (cystinosin, lysosomal cystine transporter)
- SLC13A1 (solute carrier family 13 member 1)
- SLC13A4 (solute carrier family 13 member 4)
- SLC19A2 (solute carrier family 19 member 2)
- SLC19A3 (solute carrier family 19 member 3)
- SLC1A1 (solute carrier family 1 member 1)
- SLC1A4 (solute carrier family 1 member 4)
- SLC25A26 (solute carrier family 25 member 26)
- SLC26A1 (solute carrier family 26 member 1)
- SLC26A10P (solute carrier family 26 member 10, pseudogene)
- SLC26A11 (solute carrier family 26 member 11)
- SLC26A2 (solute carrier family 26 member 2)
- SLC26A3 (solute carrier family 26 member 3)
- SLC26A4 (solute carrier family 26 member 4)
- SLC26A5 (solute carrier family 26 member 5)
- SLC26A6 (solute carrier family 26 member 6)
- SLC26A7 (solute carrier family 26 member 7)
- SLC26A8 (solute carrier family 26 member 8)
- SLC26A9 (solute carrier family 26 member 9)
- SLC35B2 (solute carrier family 35 member B2)
- SLC38A7 (solute carrier family 38 member 7)
- SLC3A1 (solute carrier family 3 member 1)
- SLC6A6 (solute carrier family 6 member 6)
- SLC7A11 (solute carrier family 7 member 11)
- SLC7A9 (solute carrier family 7 member 9)
- TSPAN1 (tetraspanin 1)
